PAX4 (paired box 4)
Homo sapiens, TransmiR v3, literature

Repressed microRNAs (3):
- hsa-mir-144: PMID 25151965
- hsa-mir-27b: HGC-27;AGS, Luciferase reporter assay; PMID 34162761
- hsa-mir-451: PMID 25151965
